# Embryonic mesodermal cell, Embryonic mesoderm

Organism: Mus musculus
Source: CellMarker 2.0
Tissue: Embryonic mesoderm
Condition: normal

Marker genes (7):
- Cdx1 (caudal type homeobox 1): experiment (PMID 31086336)
- Hand1 (heart and neural crest derivatives expressed 1): experiment (PMID 31086336)
- Hoxb1 (homeobox B1): experiment (PMID 31086336)
- Meox1 (mesenchyme homeobox 1): experiment (PMID 31086336)
- T (brachyury, T-box transcription factor T): experiment (PMID 31086336)
- Twist1 (twist basic helix-loop-helix transcription factor 1): experiment (PMID 31086336)
- Twist2 (twist basic helix-loop-helix transcription factor 2): experiment (PMID 31086336)

Papers: Molecular recording of mammalian embryogenesis. Nature 2019 (PMID 31086336)
